Organism: Homo sapiens
Source: miEAA, miRPathDB Reactome mature

microRNAs (8):
- hsa-miR-196b-5p
- hsa-miR-4760-3p
- hsa-miR-515-3p
- hsa-miR-5696
- hsa-miR-579-3p
- hsa-miR-586
- hsa-miR-664a-3p
- hsa-miR-664b-3p

microRNA set: CREB1 phosphorylation through the activation of Adenylate Cyclase
